PMC9811677-Table 3.xlsx-Sheet1-PLK1 Positively Related Genes In Pancancer In GEPIA2 Database PLK1
Homo sapiens, Enrichr library Rummagene kinases

Study: PMC9811677
Set type: gene sets mined from supplementary tables of open-access papers
Resource: https://rummagene.com/

Genes (103):
ARHGAP11A, ASPM, AUNIP, AURKA, AURKB, BIRC5, BORA, BUB1, CCNA2, CCNB1, CCNB2, CCNF, CDC20, CDC25C, CDCA3, CDCA5, CDCA8, CDK1, CDKN3, CDT1, CENPA, CENPE, CENPF, CENPI, CENPO,
CEP55, CHEK1, CIP2A, CKAP2L, CKS1B, DAZAP1, DBF4, DEPDC1, DLGAP5, ESPL1, EXO1, FANCI, FOXM1, GINS1, GTSE1, HASPIN, HJURP, HMMR, HROB, INCENP, IQGAP3, KIF11, KIF14, KIF18A, KIF18B,
KIF20A, KIF23, KIF2C, KIF4A, KIF4B, KIFC1, KPNA2, LMNB1, LMNB2, MAD2L1, MCM10, MCM2, MCM4, MCM6, MELK, MKI67, MTFR2, NCAPD2, NCAPG, NCAPH, NDC1, NDC80, NEK2, NUF2, NUSAP1,
OIP5, ORC1, ORC6, PLK4, POC1A, PRC1, RACGAP1, RAD51, RRM2, RUMY1, RUMY2, RUMY3, RUMY4, SGO1, SGO2, SHCBP1, SKA1, SKA3, SPC25, STIL, TICRR, TPX2, TROAP, TTK, TUBA1C,
UBE2C, UBE2T, ZWINT
